# ZNF189 (zinc finger protein 189)

Organism: Homo sapiens
Source: ChEA3 tissue library, cervix
Content: genes co-expressed with the factor in samples of this tissue

Co-expressed genes (300):
SMARCAD1, GUF1, ZNF510, ZMYM2, PRPF40A, MSANTD4, CAND1, SP3, GNPDA2, SS18, TOPORS, BBS10, ZFYVE9, ZNF180, RMP64, SOCS4, KTN1, SUPT20H, PIK3CA, ZNF112, ARL5A, SMAD5, ANAPC4, ZNF443, HCFC2,
DNM1L, RYK, TPP2, HNRNPLL, CBR4, ZNF678, PHOSPHO2, FEM1B, DNAJC13, NCBP2, MINDY3, PRIMPOL, UBA5, ZNF260, RLIG1, MLH3, IFT80, JRKL, PPM1A, HOMER1, ZNF627, DCAF17, TRUB1, ZNF248, ZNF92,
SNX13, MIB1, RANBP6, ETAA1, TEX10, MFN1, ZBTB41, MTNAP1, KLHL9, PDCD2, MAP3K7, ZNF84, MATR3, ZNF436, CMTR2, ZNF148, CIP2A, LTN1, PLPP6, ZYG11B, C2orf69, RABEP1, ZNF146, IMPACT, TRIM23,
SEC23IP, PRPF39, NCBP1, SENP6, USP46, RASA1, DHX15, KLHL23, ZNF572, SCYL2, SLC35A5, MAP4K3, SNX14, CEP120, SOS1, STAG1, XPO4, UHRF2, TBL1XR1, MED23, THAP12, VEZT, SSX2IP, NCKAP1, ANKRA2,
CARNMT1, ZBTB33, EFCAB7, FMNL2, ZNF286A, ZBED8, APC, ZNF607, GOPC, ZBTB26, KIF5B, FAM76B, OPA1, CFAP97, FAR1, CASD1, VPS54, TMEM117, U2SURP, CHUK, COG3, NAPEPLD, GCFC2, MBLAC2, ARHGAP5,
TMX3, KLHL27, RBBP4, SPATA7, RNF38, ZNF132, NUP58, MTX3, HSPA13, REST, SPAST, PTPDC1, CEP97, PLEKHA8, ZMYM1, MAPK8, C10orf88, KPNA1, KIAA0232, TENT2, CDC37L1, METTL4, KATNAL1, ZNF721, TRAPPC8,
AGGF1, FAM135A, CRYBG3, MIOS, ZNF33B, PDIK1L, ZNF644, PTAR1, WAPL, PANK3, HDHD2, TRAPPC11, CEP170, ZFP62, CDC50A, RBAK, USP45, SERTAD4, URI1, PPFIBP1, BCLAF1, CAMSAP2, BIVM, NAA30, FHIP2A,
C6orf120, SLC35G1, DIMT1, TMX2P1, DOP1A, POLR2B, ZBTB14, ZNF184, RANBP2, SLC35F5, ATP2C1, WASHC4, LRIG3, PPP1R12A, MFSD8, CEP290, BLOC1S5-TXNDC5, ASCC3, SLC25A46, RAB3GAP2, TRAPPC6B, YES1, MAP3K4, ALKBH8, FRYL,
ZBTB6, HMGN1, TMTC3, RC3H2, GABPA, OXR1, NAA35, FRA10AC1, CAPRIN2, POLR3F, FANCM, ZC3H11A, TIA1, EXOC5, BBX, ENDOD1, COPB1, BRCA2, BIVM-ERCC5, UBE3A, CRLS1, PRKD3, SACS, RTTN, SMARCA5,
ALS2, SH3YL1, UTP15, SPRED1, PYGO1, SMC6, VCPIP1, NEDD1, SAMD8, CDK17, MPDZ, TMEM87B, CCSER2, SLC30A9, PPP1R3D, KLHDC2, KRIT1, ATP11C, TBCEL, ANKRD50, UHMK1, EPS15, TM9SF3, LMBR1, C2CD5,
EDEM3, BBS12, PGM3, TMEM237, TEX2, KIF3A, ZBED5, ADGRA3, NTAN1P2, ZNF181, SLC35D1, ECPAS, SEC24B, REV1, NAE1, TMEM39A, VN1R83P, USP47, GPAM, RCBTB1, NOC3L, TRMT13, ZBTB1, C4orf46, AP5M1,
EFR3A, ZNF300, FZD4, CGGBP1, VIRMA, WDR75, ALG2, AFDN, SKIC3, TXNRD3, NUP107, DYNC1LI2, RNF139, ZNF680, FRS2, TDRD3, ALG10B, PUS7L, ZNF451, FKTN, PSIP1, HECTD1, FBXO11, ZFP91, PHIP
